Organism: Rattus norvegicus
Source: Reactome, Enrichment Map gene sets
Note: members projected from human orthologs

Genes (86):
Abca12, Abca2, Abca3, Abca5, Abca6, Abca7, Abca8, Abca9, Abcb1, Abcb4, Abcb5, Abcb6, Abcb7, Abcb8, Abcb9, Abcc1, Abcc10, Abcc2, Abcc3, Abcc4, Abcc5, Abcc6, Abcc9, Abcd1, Abcd2,
Abcd3, Abcf1, Abcg1, Abcg4, Abcg5, Abcg8, Adrm1, Apoa1, Cftr, Derl1, Derl2, Derl3, Eif2s1, Eif2s2, Eif2s3, Erlec1, Erlin1, Erlin2, Kcnj11, Os9, Pex19, Pex3, Psma1, Psma2, Psma3,
Psma4, Psma5, Psma6, Psma7, Psmb1, Psmb2, Psmb3, Psmb4, Psmb5, Psmb6, Psmb6l1, Psmb7, Psmc1, Psmc2, Psmc3, Psmc4, Psmc5, Psmc6, Psmd1, Psmd11, Psmd12, Psmd13, Psmd14, Psmd2, Psmd3,
Psmd6, Psmd7, Psmd8, Rnf185, Rnf5, Rps27a, Sel1l, Ubb, Ubbl1, Ubc, Vcp

Pathway: ABC-family proteins mediated transport
Identifier: 10185229
